Disease: Usher syndrome
Species: Rattus norvegicus
Database: Alliance of Genome Resources disease annotations
Description: A syndrome characterized by a combination of hearing loss and visual impairment.
Identifier: DOID:0050439
Synonyms: dystrophia retinae pigmentosa dysostosis syndrome; Graefe Usher syndrome; Hallgren syndrome; retinitis pigmentosa and congenital deafness; Usher's syndrome
Parent terms: is a autosomal recessive disease; is a sensorineural hearing loss; is a retinitis pigmentosa; is a syndrome; is a Deaf-Blind Disorders
Child terms with annotated genes: Usher syndrome type 1 (7); Usher syndrome type 2 (5); Usher syndrome type 3 (4)
Evidence codes: IEA electronic annotation

Associated genes (4):
- Arsg (arylsulfatase G): implicated via orthology, IEA based on ARSG (Hsa)
- Ush1c (USH1 protein network component harmonin): implicated via orthology, IEA based on USH1C (Hsa), ush1c (Dre)
- Clrn1 (clarin 1): implicated via orthology, IEA based on clrn1 (Dre)
- Ush2a (usherin): implicated via orthology, IEA based on USH2A (Hsa)

Further genes annotated to more specific terms (13):
- Adgrv1 (adhesion G protein-coupled receptor V1)
- Cdh23 (cadherin-related 23)
- Cib2 (calcium and integrin binding family member 2)
- Espn (espin)
- Hars1 (histidyl-tRNA synthetase 1)
- Hars2 (histidyl-tRNA synthetase 2, mitochondrial)
- Myo7a (myosin VIIA)
- Pcdh15 (protocadherin related 15)
- Pdzd7 (PDZ domain containing 7)
- Slc4a7 (solute carrier family 4 member 7)
- Ush1g (USH1 protein network component sans)
- Whrn (whirlin)
- Zmat2 (zinc finger, matrin type 2)
